corneal cell line
Homo sapiens, Harmonizome dataset TISSUES Text-mining Tissue Protein Expression Evidence Scores

Set type: tissue
Association: protein-tissue associations from automated text-mining of biomedical literature
Measurement: association by text-mining

Genes (142):
RNGTT, SMAD5-AS1, TJP1, PLK3, OCLN, KLF16, PILRA, PXN, HBEGF, KLF12, LACRT, TJP2, TGFBI, C3orf18, KLF13, TLR4, KLF3, KRT4, KLF6, POPDC1, KLF8, KLF7, KRT3, FN1, TLR1,
CLDN2, SLC16A8, KLF11, FGF7, TLR5, MAP1LC3B, SULF2, CLCN6, TLR2, TLR3, YBX3, SPRR1B, YWHAG, LAMA5, NFKBIA, CDH1, SMPD3, TJP3, MUC5B, SULF1, CLEC7A, MYLK, ANXA5, RIPK2, AP2B1,
MUC4, HSH2D, YWHAB, KLF9, KRT12, DDIT4, ALDH3A1, MUC16, LPAR2, CDH2, TLR9, HCK, ELF3, CLDN1, ABCB1, GUK1, DPAGT1, CLCN3, SRRM1, KLF1, LMAN1, AKT1, EGFR, DGAT1, MMP9,
CTSE, GCDH, CDK9, KLF5, MMP14, ROCK1P1, TNFRSF14, CASP3, TLR7, SLC16A3, MMP7, IL1B, SLC1A5, SFN, TNF, KLF2, MMP2, ITGAV, TGFB2, ROCK1, IRAK1, FPR2, NECTIN1, CTCF, JUN,
IL6, PSEN2, TSPO, TFAP2A, ELAVL3, YBX1, TNC, ACKR1, MCM8, CASR, MAP4, CDC42, MAP2, HSP90AA1, RAC3, RAC1, LIG1, MAPT, CRYAB, HAND2, NOD2, CLDN7, BECN1, DCN, SRC,
SFTPD, SLC25A16, SMAD2, KEAP1, CXCL8, DSP, TFF3, ABCC4, CCR5, PTS, LY96, HBD, CCL11, LIG4, PARP1, BCHE, SEMA3A
